Organism: Rattus norvegicus
Source: Rat Genome Database disease ontology annotations
Evidence codes: IEP expression pattern; ISO sequence orthology

Genes annotated directly (2):
- Poldip2 (DNA polymerase delta interacting protein 2): treatment, ISO PMID:32790044
- Mir146a (microRNA 146a): IEP PMID:26155141

Disease: streptococcal meningitis
A bacterial meningitis that has material basis in streptococcal bacteria.
Identifier: DOID:11574
Parent terms: is a bacterial meningitis
